Transcription factor: HOXB4 (homeobox B4)
Species: Homo sapiens
Database: ChEA3 tissue library, other lower GI
Content: genes co-expressed with the factor in samples of this tissue

Co-expressed genes (300):
FOXJ1, PLIN5, MSX1, SLC25A35, DLX6, IL18BP, ATP8B3, CFAP65, FOXA2, SVIP, IFT54, CAPS, DYNC2I1, SERINC2, HOXB6, HOXB7, DLX5, ARHGAP8, ECI1, PORCN, MFSD2A, MAGI1, ZMYND8, DMKN, NHERF2,
GPAA1P2, FAM174B, OVGP1, NUDT17, DBNDD1, NPDC1, DNAAF1, ENTREP1, PLPP2, SYNE4, SMIM22, SPDEF, SYTL1, CFAP251, BICDL2, DENND6B, TMEM190, PDE10A, PPP1R13B, CFAP53, RP11-467J12.4, ARSD, CITED4, IFT27, TEKT2,
SRGAP3, CIMIP1, SLC5A10, CIMAP3, GIGYF2, RHEX, WFDC2, EYA2, PPP1R13L, ERLN, SAXO4, CFAP90, KIF27, ZMYND10, POU5F1B, SRRM4, LIMS4, SYNGR2, CYP3A43, EPS8L1, HOXB8, ELAPOR1, ZRSR2, LARP1B, EFCAB12,
HINFP, SNTN, FAM81B, CFAP45, RPS6KA2, CETN2, FHAD1, SPA17, HID1, CICP27, LRRC46, VMAC, ORMDL2, TEKT1, PRR29, DNAJB13, OFD1, CFAP276, WDR93, PSENEN, NAV2, TRIM72, RIIAD1, PCP2, CRIP2,
MT-ND3, HOATZ, TPPP3, CFAP221, KDM4B, MORN5, PAX2, CFAP57, TRIM73, DNAI1, CCDC170, LRRFIP1, SPOUT1, LARGE2, TBC1D30, PIERCE1, TMEM161B, NEIL1, SGO2, MMP24OS, BCL9P1, RSKR, ZNF321P, ZC3H13, CCDC191,
C15orf40, GOLGA8T, SNX22, ID1, HEY2, CCDC17, SRARP, RP11-231C14.4, AK7, CAPSL, SYAP1, SERPINA6, ICA1, HDAC1P2, RSPH1, MMACHC, RHPN1, TSPAN1, UCP2, CFAP77, CMTM7, TEC, LTO1, ESRP2, TNFRSF9,
CCDC78, DRC3, NAPSB, CCNO, CCDC146, CTC-479C5.12, KRTCAP3, CNKSR1, MTDH, GAS2L2, RP11-566K19.12, GPAA1P1, RIBC2, MUC1, TAF1D, MANSC1, LRG1, SRRM1, SOX17, CUEDC1, RP11-331G2.6, C5AR2, PPP5D1P, AL928654.7, RP11-435I10.4,
RASSF7, RNASET2, CFAP144, RSPH3, PIAS3, PRR34, RP11-363H12.1, BRD7, CIMAP1D, CCDC24, ARHGEF15, HMGB1P5, DNAAF4, DNAI2, TUBB4B, OPA3, RASEF, EIF5B, CFAP126, FRMPD2, BNIP3P6, NUTF2P6, AC069542.1, VWA3A, MTRNR2L4,
UNC79, SH2D3A, PLCB4, RP11-170L3.7, NEK5, MGST2, CPM, FAM221A, ARMC3, DYDC2, BAIAP3, COX17, MTND6P25, WNT3A, HNRNPM, EMX2, CFAP100, RPS17P15, SMARCA4, DRC9, COX20, CDC27P3, GCNA, RP5-827C21.1, ANKRD18A,
AP1M2, WDR38, LRRC74B, ARFIP2, KRT8P28, TSLIG3C, SMARCC1, SLC4A1APP1, STPG1, CDHR4, TMEM101, HMGN1P38, CIMIP2B, MGAT4C, DACT2, HEBP2, WWC1, DUSP28, DCDC1, ZNF688, PHACTR4, ATP6V1C2, RP3-454G6.2, C22orf15, DYNLRB2,
TIPE1, DIPK1B, KLK11, MOBP, NEK8, ACTG1P16, RP11-567M21.3, CFHR1, LRP5L, ASRGL1, SLC35E3, NPAS3, SH3GLB2, CDK2AP2, LRRIQ1, UPF2, NPIPB3, CALM2P3, SH2D4A, DNALI1, CTB-134H23.3, GPS2, SPMIP6, ROPN1L, PRPF38B,
RAB4B, CLPTM1L, POLR2J3, MPHOSPH8, GATD1, MTFP1, MAPK15, NANOG, TMC4, TEN1-CDK3, MAGIX, GPT2, CEACAMP5, CACNG3, SEPTIN7P1, CDK11B, CRACR2B, CHST12, POC1B-GALNT4, RPL17P43, OCEL1, SLTM, HOXB5, MRI1, CFAP157
